Elg1 RFC-like complex
Homo sapiens, Enrichr library Jensen COMPARTMENTS

Set type: proteins located in a subcellular compartment
Resource: http://compartments.jensenlab.org/

Genes (17):
- EME1 (essential meiotic structure-specific endonuclease 1)
- CHEK2 (checkpoint kinase 2)
- RAD17 (RAD17 checkpoint clamp loader component)
- ATAD5 (ATPase family AAA domain containing 5)
- CHTF18 (chromosome transmission fidelity factor 18)
- NIPBL (NIPBL cohesin loading factor)
- RAD21 (RAD21 cohesin complex component)
- RFC2 (replication factor C subunit 2)
- PIAS2 (protein inhibitor of activated STAT 2)
- ESCO1 (establishment of sister chromatid cohesion N-acetyltransferase 1)
- MUS81 (MUS81 structure-specific endonuclease subunit)
- PDS5A (PDS5 cohesin associated factor A)
- RFC5 (replication factor C subunit 5)
- RAD52 (RAD52 DNA repair protein)
- WDHD1 (WD repeat and HMG-box DNA binding protein 1)
- WAPL (WAPL cohesin release factor)
- DSCC1 (DNA replication and sister chromatid cohesion 1)
